Dravet syndrome
Homo sapiens, Rat Genome Database disease ontology annotations

A developmental and epileptic encephalopathy characterized by onset of seizures that are usually refractory to treatment in the first year of life after normal early development and impaired psychomoter development starting around the second year of life that has material basis in heterozygous mutation in the SCN1A gene on chromosome 2q24.

Identifier: DOID:0080422
Synonyms: DEE6; DEE6A; developmental and epileptic encephalopathy 6; developmental and epileptic encephalopathy 6A; Dravet syndromes; early infantile epileptic encephalopathy 6
Parent terms: is a infancy electroclinical syndrome; is a early infantile epileptic encephalopathy; is a autosomal dominant disease; is a developmental and epileptic encephalopathy; is a Myoclonic Epilepsies
Evidence codes: IAGP association of genotype and phenotype; ISS sequence or structural similarity

Genes annotated directly (7):
- SCN1A-AS1 (SCN1A and SCN9A antisense RNA 1): IAGP from ClinVar PMID:25741868
- SCN9A (sodium voltage-gated channel alpha subunit 9): IAGP from ClinVar PMID:19763161
- NPRL3 (NPR3 like, GATOR1 complex subunit): IAGP from ClinVar PMID:25741868
- MED27 (mediator complex subunit 27): IAGP from ClinVar PMID:25741868
- SCN2A (sodium voltage-gated channel alpha subunit 2): IAGP from ClinVar
- SCN1A (sodium voltage-gated channel alpha subunit 1): IAGP from ClinVar; IAGP from OMIM; IAGP from ClinVar PMID:11254445; 39 more
- SNX27 (sorting nexin 27): IAGP from ClinVar PMID:16199547; IAGP from ClinVar PMID:17576681; IAGP from ClinVar PMID:25741868; 2 more
